GO term: chemoattraction of serotonergic neuron axon
Species: Canis lupus familiaris
Database: Gene Ontology annotations
Description: The process in which a serotonergic neuron growth cone is directed to a specific target site in response to an attractive chemical signal.
Identifier: GO:0036517
Synonyms: chemoattraction of 5-HT axon; chemoattraction of serotonergic axon
Parent terms: is a chemoattraction of axon; part of serotonergic neuron axon guidance
Aspect: biological process
Evidence codes: IEA electronic annotation

Genes annotated directly (1):
- WNT5A (Wnt family member 5A): involved in, IEA
